# inositol-1,3,4,5,6-pentakisphosphate 3-phosphatase activity

Organism: Rattus norvegicus
Source: Gene Ontology annotations
Aspect: molecular function
Evidence codes: EXP inferred from experiment; IBA biological aspect of ancestor; IDA direct assay; IEA electronic annotation; ISO sequence orthology; ISS sequence or structural similarity

Catalysis of the reaction: 1D-myo-inositol 1,3,4,5,6-pentakisphosphate + H2O = 1D-myo-inositol 1,4,5,6-tetrakisphosphate + phosphate.

Genes annotated directly (2):
- Minpp1 (multiple inositol-polyphosphate phosphatase 1): enables, EXP PMID:1653239; IDA PMID:9359836; IBA; IEA; 1 more
- Pten (phosphatase and tensin homolog): enables, ISS; ISO

Identifier: GO:0030351
Parent terms: is a inositol pentakisphosphate phosphatase activity
